Organism: Xenopus tropicalis
Source: Gene Ontology annotations
Aspect: biological process
Evidence codes: IBA biological aspect of ancestor; IEA electronic annotation

Genes annotated directly (1):
- spint1 (serine peptidase inhibitor, Kunitz type 1): involved in, IBA

Genes annotated directly: acts upstream of or within, IEA (7):
ascl3, ascl4, cdhr2, dchs2, notch3, pdx1, supt6h

Further genes annotated to more specific terms (169):
acbd6, arhgap24, bfsp1, bmp4, bpil.2, btbd7, casp3.2, ccdc40, ccno, cdk2ap2, celsr2, cemip2, cep63, cldn19, clk1, clk2, clk3, ctnnd1, dag1, deup1, dll3, dlx3, dvl2, ercc2, f11r,
fat4, flrt3, foxb1, foxn4, fuz, fxr1, fzd6, fzd7, fzd8, gata6, greb1l, grhl2, hes4, hes7, hey1, hspg2, insm1, intu, irx1, irx2, irx3, jag1, kdf1, kdr, kdrl,
kif26b, krt12, krt12.2, krt12.3, krt12.4, krt12.5, krt15, krt15.2, krt17, krt20, krt23, krt24, krt34, krt50, krt53, krt54, krt55, krt56, krt57, krt59, krt61, krt62, krt6b, krt7, krt70,
krt78, krt78.2, krt78.3, krt78.4, krt78.5, krt78.6, krt78.7, krt78.9, krt8.2, krt80, krt9, krt9.2, lama5, LOC100494953, LOC101731483, LOC105945182, LOC105945215, LOC105946148, LOC108648942, LOC116407951, mcidas, mecr, meox2, mesp2, mespa,
mespb, myo6, myo9a, nkd1, nodal1, nphp1, nphp3, nr6a1, osr1, ovol1, ovol2, ovol3, padi2, pals1, pax6, pax6l, pck1, pck2, pdzd7, phactr4, plk4, pnhd, pof1b, ppp1r16b, ppp2r3a,
prickle1, prox1, ptger3, ptpro, reep4, rfx2, rhoa, rhoa.2, rhoc, rilpl1, rilpl2, sall1, setdb2, sipa1l3, skida1, slc39a12, sox10, sox8, sox9, spint2, srgap2, tbx18, tbxt, tbxt.2, tcf21,
tdrd7, tfap2b, tgm1, tgm3l.2, tgm3l.7, tgm6, tjp1, tjp2, tjp3, tmem132e, trim36, trrap, ubiad1, ush1c, vangl2, vasp, whrn, wnt11, wt1

GO term: epithelium development
The process whose specific outcome is the progression of an epithelium over time, from its formation to the mature structure. An epithelium is a tissue that covers the internal or external surfaces of an anatomical structure.
Identifier: GO:0060429
Parent terms: is a tissue development; is a animal gross anatomical part developmental process
Child terms with annotated genes: neural plate development (5); morphogenesis of an epithelium (75); endothelium development (9); retinal pigment epithelium development (1); neural tube development (19); epithelial cell differentiation (99); embryonic heart tube development (7); pericardium development (1); somite development (14); renal tubule development (8); otic vesicle development (1); kidney epithelium development (11)
